HELZ2 (Homo sapiens): relations recorded in curated interaction databases

HELZ2 interacts with ABT1 (BioGRID) [PMID 33961781]; APOBEC3D (IntAct/BioGRID) [PMID 28514442, 33961781]; ATG16L1 (BioGRID) [PMID 30196744]; BCL6 (IntAct/BioGRID) [PMID 16147992]; BMI1 (IntAct/BioGRID) [PMID 24457600, 34316702]; CACNG5 (IntAct/BioGRID) [PMID 28514442, 33961781]; CGAS (BioGRID) [PMID 30471916]; CRY1 (IntAct) [PMID 23133559]; DCAF4 (BioGRID) [PMID 37689310]; ESR1 (IntAct/BioGRID) [PMID 31527615]; ESR2 (BioGRID) [PMID 29509190]; EZH2 (BioGRID) [PMID 36517590]; FBP1 (BioGRID) [PMID 32041737]; FTL (BioGRID) [PMID 33961781]; G3BP1 (BioGRID) [PMID 26777405]; H1-4 (BioGRID) [PMID 33961781]; H2AC11 (BioGRID) [PMID 33961781]; H2AC13 (BioGRID) [PMID 33961781]; H2AC15 (BioGRID) [PMID 33961781]; H2AC16 (BioGRID) [PMID 33961781]; H2AC17 (BioGRID) [PMID 33961781]; HDAC2 (BioGRID) [PMID 30737378]; HUWE1 (BioGRID) [PMID 34761308]; IFI16 (BioGRID) [PMID 25693804]; ISG15 (BioGRID) [PMID 16009940].
HELZ2 interacts with KIF14 (BioGRID) [PMID 31586073]; LGALS3BP (IntAct/BioGRID) [PMID 28514442, 33961781]; MAGEA9 (BioGRID) [PMID 33961781]; MAGEA9B (BioGRID) [PMID 33961781]; MAP7 (BioGRID) [PMID 33961781]; MYC (BioGRID) [PMID 34761308]; NUMA1 (IntAct/BioGRID) [PMID 30021884]; OASL (BioGRID) [PMID 33961781]; PABPC5 (BioGRID) [PMID 33961781]; PACSIN2 (BioGRID) [PMID 35271311]; PIPSL (BioGRID) [PMID 33961781]; PPARA (BioGRID/HPRD) [PMID 12189208]; PPARG (HPRD) [PMID 16239304]; PRR3 (BioGRID) [PMID 33961781]; PURG (BioGRID) [PMID 33961781]; RAF1 (BioGRID) [PMID 36244648]; RBM4B (BioGRID) [PMID 33961781]; RBMS2 (BioGRID) [PMID 33961781]; RIGI (BioGRID) [PMID 32513696]; RPS10 (BioGRID) [PMID 33961781]; RPS16 (BioGRID) [PMID 33961781]; RPS3 (BioGRID) [PMID 33961781]; SIRT7 (BioGRID) [PMID 22586326]; SLC31A1 (BioGRID) [PMID 33961781]; SLFN11 (BioGRID) [PMID 33536335].
HELZ2 interacts with SOX2 (BioGRID) [PMID 34732716]; TOP3B (BioGRID) [PMID 35748872]; VIRMA (BioGRID) [PMID 29507755]; XPC (IntAct) [PMID 34591642]; ZNF324B (IntAct/BioGRID) [PMID 28514442, 33961781]; ZNF764 (BioGRID) [PMID 33961781]; ZNRD2 (BioGRID) [PMID 33961781]; ZUP1 (BioGRID) [PMID 29576527].